Organism: Bos taurus
Source: Gene Ontology annotations
Aspect: biological process
Evidence codes: ISS sequence or structural similarity

Genes annotated directly (1):
- CD36 (CD36 molecule (CD36 blood group)): involved in, ISS

GO term: response to linoleic acid
Any process that results in a change in state or activity of a cell or an organism (in terms of movement, secretion, enzyme production, gene expression, etc.) as a result of a linoleic acid stimulus.
Identifier: GO:0070543
Synonyms: response to linoleate
Parent terms: is a response to fatty acid
